fibrinogen binding
Gallus gallus, Gene Ontology annotations

Binding to fibrinogen, a highly soluble hexameric glycoprotein complex that is found in blood plasma and is converted to fibrin by thrombin in the coagulation cascade.

Identifier: GO:0070051
Parent terms: is a protein-containing complex binding
Aspect: molecular function
Evidence codes: IBA biological aspect of ancestor; IEA electronic annotation

Genes annotated directly (4):
- ITGB3 (integrin subunit beta 3): contributes to, IBA
- CD47 (CD47 molecule): enables, IEA
- CDH5 (cadherin 5): enables, IEA
- THBS1 (thrombospondin 1): enables, IEA
